Organism: Macaca mulatta
Source: Gene Ontology annotations
Aspect: biological process
Evidence codes: IEA electronic annotation

Genes annotated directly: involved in, IEA (6):
MN1, CDKN1B, RPP21, TCIM, CDKN1A, ATP2B4

Further genes annotated to more specific terms (84):
ACVR1 ADAM17 ADAMTS1 AIF1 AMBRA1 ANKRD17 APC APPL1 APPL2 BRD7 CCND1 CCND2 CCND3 CCNE1 CCNE2 CCNH CDC73 CDK2AP2 CDK7 CDKN1C CDKN2C CDKN2D CPAP CPSF3 CRLF3
DACT1 DCUN1D3 DDX3X DLG1 E2F7 EIF4G1 EZH2 FBXO31 FGF10 FHL1 GLI1 GPNMB INHBA INO80 KANK2 KIF14 KLF4 KMT2E LOC709988 LSM10 LSM11 MBLAC1 MNAT1 MTBP PAF1
PAGR1 PKP3 PLCB1 PLK3 PLK5 PRKDC PSME1 PSME3 PTPN6 RB1 RBL1 RBL2 RDX RFWD3 RGCC RPA2 RPS27L RPTOR RRM1 RRM2 SASS6 SDE2 STIL STOX1 STXBP4
SUSD2 TBX2 TFDP1 TFDP3 TIGAR TM4SF5 TP53 WAC ZNF655

GO term: regulation of cell cycle G1/S phase transition
Any signaling pathway that modulates the activity of a cell cycle cyclin-dependent protein kinase to modulate the switch from G1 phase to S phase of the cell cycle.
Identifier: GO:1902806
Parent terms: is a regulation of cell cycle phase transition
Regulates: regulates cell cycle G1/S phase transition
Child terms with annotated genes: negative regulation of cell cycle G1/S phase transition (35); positive regulation of cell cycle G1/S phase transition (36); regulation of G1/S transition of mitotic cell cycle (78)
